Organism: Danio rerio
Source: ZFIN single-gene phenotypes, by affected structure or process
Aspect: biological process

Genes whose perturbation gives this phenotype (1):
- insm1a (INSM transcriptional repressor 1a): (delayed) WT + MO3-insm1a ZDB-PUB-130709-31

Further genes annotated to more specific terms (3):
- ctbp2l (C-terminal binding protein 2, like)
- il1rapl1b (interleukin 1 receptor accessory protein like 1b)
- ndrg4 (NDRG family member 4)

Phenotype: neuron maturation
A developmental process, independent of morphogenetic (shape) change, that is required for a neuron to attain its fully functional state.
Identifier: GO:0042551
Parent terms: is a cell maturation; part of neuron development
Child terms with annotated genes: neuron remodeling (1); neuronal ion channel clustering (2)
